regulation of stem cell population maintenance
Arabidopsis thaliana, Gene Ontology annotations

Any process that modulates the frequency, rate or extent of stem cell population maintenance.

Identifier: GO:2000036
Parent terms: is a regulation of developmental process; is a regulation of multicellular organismal process
Regulates: regulates stem cell population maintenance
Child terms with annotated genes: negative regulation of stem cell population maintenance (1); positive regulation of stem cell population maintenance (2)
Aspect: biological process
Evidence codes: IMP mutant phenotype

Genes annotated directly (1):
- RBR1 (retinoblastoma-related 1): acts upstream of or within, IMP PMID:16377572 | involved in, IMP PMID:20525851

Further genes annotated to more specific terms (3):
AT2G34140, WOX5, HD1
